ZFP28
Homo sapiens, miEAA, NPInter mature

microRNAs (19):
hsa-miR-1184 hsa-miR-767-3p hsa-miR-497-3p hsa-miR-892a hsa-miR-15a-3p hsa-miR-16-1-3p hsa-miR-15b-3p hsa-miR-147a hsa-miR-30e-3p hsa-miR-548v hsa-miR-3116 hsa-miR-4296 hsa-miR-429 hsa-miR-34b-3p hsa-miR-760 hsa-miR-195-3p hsa-miR-1205 hsa-miR-424-3p hsa-miR-644a
